diphenylpyraline
Homo sapiens, DrugCentral

Targets (4):
- CHRM1 (cholinergic receptor muscarinic 1): pKi 7.699; gpcr
- CYP2D6 (cytochrome P450 family 2 subfamily D member 6 (gene/pseudogene)): enzyme
- HRH1 (histamine receptor H1): antagonist; mechanism of action; pKi 8.076; gpcr
- SLC6A3 (solute carrier family 6 member 3): pIC50 6.377; transporter
